cell migration involved in gastrulation
Danio rerio, FishEnrichr library Phenotype GeneRIF Predicted zscore

Set type: genes predicted for the term from their co-expression with genes already linked to it

Genes (97):
- fzd7a (frizzled class receptor 7a)
- apela (apelin receptor early endogenous ligand)
- nucleolin (nucleolin multifunctional protein)
- crabp2b (cellular retinoic acid binding protein 2, b)
- heatr1 (HEAT repeat containing 1)
- dock1 (dedicator of cytokinesis 1)
- wnt5b (wingless-type MMTV integration site family, member 5b)
- rbpja (recombination signal binding protein for immunoglobulin kappa J region a)
- sall4 (spalt-like transcription factor 4)
- lfng (LFNG O-fucosylpeptide 3-beta-N-acetylglucosaminyltransferase)
- wls (Wnt ligand secretion mediator)
- vangl2 (VANGL planar cell polarity protein 2)
- fbl (fibrillarin rRNA 2'-O-methyltransferase)
- etv4 (ETS variant transcription factor 4)
- dld (deltaD)
- itga5 (integrin subunit alpha 5)
- rbmx (RNA binding motif protein X-linked)
- rac1a (Rac family small GTPase 1a)
- rad21a (RAD21 cohesin complex component a)
- hcfc1a (host cell factor C1a)
- sae1 (SUMO1 activating enzyme subunit 1)
- snu13b (SNU13 homolog, small nuclear ribonucleoprotein b (U4/U6.U5))
- panx1a (pannexin 1a)
- pak4 (p21 protein (Cdc42/Rac)-activated kinase 4)
- cers2b (ceramide synthase 2b)
- cdc6 (cell division cycle 6 homolog (S. cerevisiae))
- ruvbl2 (RuvB-like AAA ATPase 2)
- ddx39ab (DExD-box helicase 39Ab)
- sox11b (SRY-box transcription factor 11b)
- racgap1 (Rac GTPase activating protein 1)
- fgfr1a (fibroblast growth factor receptor 1a)
- smad5 (SMAD family member 5)
- bms1 (BMS1 ribosome biogenesis factor)
- ccnd1 (cyclin D1)
- ryk (receptor like tyrosine kinase)
- fzd7b (frizzled class receptor 7b)
- ctnnb2 (catenin, beta 2)
- lft1 (lefty1)
- elavl1a (ELAV like RNA binding protein 1a)
- pkd2 (polycystic kidney disease 2)
- esco2 (establishment of sister chromatid cohesion N-acetyltransferase 2)
- pou5f3 (POU domain, class 5, transcription factor 3)
- cyp26a1 (cytochrome P450 family 26 subfamily A member 1)
- cemip2 (cell migration inducing hyaluronidase 2)
- dtl (denticleless E3 ubiquitin protein ligase adapter)
- fgf3 (fibroblast growth factor 3)
- sulf1 (sulfatase 1)
- amotl2a (angiomotin like 2a)
- akap12b (A-kinase anchoring protein 12b)
- gspt1l (G1 to S phase transition 1, like)
- yap1 (Yes1 associated transcriptional regulator)
- ssrp1a (structure specific recognition protein 1a)
- slc43a1a (solute carrier family 43 member 1a)
- cdt1 (chromatin licensing and DNA replication factor 1)
- pard6gb (par-6 family cell polarity regulator gamma b)
- lama1 (laminin subunit alpha 1)
- tbxta (T-box transcription factor Ta)
- aspm (assembly factor for spindle microtubules)
- dvl2 (dishevelled segment polarity protein 2)
- akt2 (AKT serine/threonine kinase 2)
- uhrf1 (ubiquitin-like with PHD and ring finger domains 1)
- pes1 (pescadillo ribosomal biogenesis factor 1)
- her1 (hairy-related 1)
- ctcf (CCCTC-binding factor (zinc finger protein))
- ctnna1 (catenin alpha 1)
- smo (smoothened, frizzled class receptor)
- alcamb (activated leukocyte cell adhesion molecule b)
- krt8 (keratin 8)
- smarcc1a (SWI/SNF related BAF chromatin remodeling complex subunit C1a)
- cdx4 (caudal type homeobox 4)
- ttk (ttk protein kinase)
- plxnb2a.1 (plexin b2a, tandem duplicate 1)
- efnb2b (ephrin B2b)
- ncapd2 (non-SMC condensin I complex, subunit D2)
- ephb4b (eph receptor B4b)
- ncaph (non-SMC condensin I complex, subunit H)
- pwp2h (PWP2 small subunit processome component)
- cdc25b (cell division cycle 25B)
- tnpo2a (transportin 2a)
- metap2b (methionyl aminopeptidase 2b)
- lamb1a (laminin subunit beta 1a)
- hdac1 (histone deacetylase 1)
- ror2 (receptor tyrosine kinase-like orphan receptor 2)
- snai1a (snail family zinc finger 1a)
- gata6 (GATA binding protein 6)
- smarca4a (SWI/SNF related BAF chromatin remodeling complex subunit ATPase 4a)
- arf1 (ARF GTPase 1)
- chd7 (chromodomain helicase DNA binding protein 7)
- gpc4 (glypican 4)
- cdh1 (cadherin 1, type 1, E-cadherin (epithelial))
- ajuba (ajuba LIM protein)
- tdgf1 (teratocarcinoma-derived growth factor 1)
- rock2a (rho-associated, coiled-coil containing protein kinase 2a)
- ybx1 (Y box binding protein 1)
- rarab (retinoic acid receptor, alpha b)
- flii (FLII actin remodeling protein)
- tbx16 (T-box transcription factor 16)
